17043639-Table5
Homo sapiens, Harmonizome dataset GeneSigDB Published Gene Signatures

Study: PMID:17043639
Link: http://genesigdb.org/genesigdb/signaturedetail.jsp?signatureId=17043639-Table5
Set type: PubMedID
Association: gene-PubMedID associations by PubMedID of publication reporting gene signature
Measurement: association by data aggregation

Genes (17):
- CITED2 (Cbp/p300 interacting transactivator with ED-rich tail 2)
- MX2 (MX dynamin like GTPase 2)
- KCNAB1 (potassium voltage-gated channel subfamily A regulatory beta subunit 1)
- BSG (basigin (Ok blood group))
- TSPAN7 (tetraspanin 7)
- ASB13 (ankyrin repeat and SOCS box containing 13)
- NDFIP1 (Nedd4 family interacting protein 1)
- TLE5 (TLE family member 5, transcriptional modulator)
- STAT2 (signal transducer and activator of transcription 2)
- FOXJ3 (forkhead box J3)
- BTBD2 (BTB domain containing 2)
- EPPK1 (epiplakin 1)
- ACOT11 (acyl-CoA thioesterase 11)
- CDK10 (cyclin dependent kinase 10)
- NUCB1 (nucleobindin 1)
- CTSA (cathepsin A)
- ARHGAP33 (Rho GTPase activating protein 33)
